Organism: Homo sapiens
Source: ChEA3 tissue library, prostate
Content: genes co-expressed with the factor in samples of this tissue

Co-expressed genes (300):
ENTPD2, PRRC2A, KLRG2, FBXL16, TAF4, DIDO1, SMARCA4, ZHX3, WIZ, LAD1, GATAD2A, HNRNPUL2-BSCL2, ILF3, SLC44A2, CBX2, TCOF1, PRR12, EPHB4, EIF4G1, RAI1, MYLK2, NT5DC2, IMPDH1, LHX6, TICRR,
PRAME, TNPO2, TONSL, NOTCH3, SAPCD2, CPT1A, CTA-246H3.11, JUP, NR2F6, NUP62, CHERP, LINGO2, SOWAHD, DVL3, UPF1, NPEPL1, SACK1H, IQCE, RTEL1, SETP14, CLUH, POFUT1, TTI1, AC000095.9, DNMT3B,
CC2D1A, BCR, CHTF18, APC2, SIPA1L1, RANBP3, QSER1, SOX12, PPP2R5D, SRRT, GRK6, OR3A2, TM9SF4, SYNGAP1, XPO4, CDCA7L, ZNF142, MYBBP1A, PLCG1, SLC16A14, ZNF598, CHAF1A, FADS2, COLGALT1, GPR156,
LARP1, ZNF777, MTG2, TMEM94, GMIP, PRAG1, LIMK1, MLLT1, GMEB2, UBE2O, SOHLH2, TELO2, SF3A2, ZNF512B, EPS15L1, DOT1L, NACC1, GGT4P, MED25, HJURP, AC008268.2, ATP13A1, PLK1, SEMA3F, AKAP1,
LSM14B, R3HDM1, DNMT1, DIAPH1, PACSIN3, BRCA2, INCENP, GATA2, PNLDC1, SKA3, INPPL1, ZNF296, NSD1, OPA1, MTSS2, MAST3, PRDM15, ANKRD13B, CA15P1, NDST1, HCFC1, HLA-DRB9, MTHFD1, GOLGA8UP, DBN1,
OR3A1, CA10, SMPD4, HIP1, HM13, ADAM15, ARAP3, CTB-50L17.10, RP11-155G14.5, E2F3, PLCB3, PCNT, HSPH1, CPAP, PKP3, TSSK6, PTK6, TRIM65, DLG5, RGS14, CDR2L, BHLHA15, SRPK1, ACSS2, FASN,
SEMA3A, ELAVL2, EFS, MYBL2, UBTF, PLXNB3, RP11-570J4.1, AC103563.3, PTBP1, MMP15, LRRC45, HR, CHD4, PNPLA6, FZD9, IGHVII-44-2, AARS2, SACK1D, GREP1, VDR, RCC1, XPO7, FZD2, P3H4, CA15P2,
AP2A1, NKX2-2, EXD2, ST6GALNAC4, CASKIN2, PPP6R1, TCFL5, ANKS1A, KHSRP, FOXRED2, SMC4, KIF7, CCDC166, TCF3, AC013268.3, SULF2, CNOT3, PPDPF, SNAPC4, JADE2, PELP1, E2F8, BRSK1, MED24, GNPNAT1,
DNM2, SPEM1, MAP2K7, SLC38A12, CBX1, GAS2L1, IGHV7-40, NSMF, SLC6A8, CABLES2, DDX27, NGEF, TTYH3, KRI1, ZNF865, PODXL2, TBKBP1, RFC3, MESP2, COL6A1, LMNB1, FSCN1, BAHCC1, UCKL1, POM121C,
HOXC8, ENAH, DEF6, GLI3, PPAN, MDC1, DHX35, SCAF1, LAMA5, MMS19, JARID2, LRP5L, LPIN3, TRIM28, ZNF318, FBXW9, RECQL5, IGSF9, PRR11, MYO18A, MTA2, RAVER1, AC103563.2, CHCHD10, AMH,
SLC6A10P, CTD-2008P7.6, SH2B2, P4HB, RP11-570J4.2, CBLN2, AADAT, IGF2BP3, TENT5B, STXBP2, PAX7, NHERF1, CALR, PODXL, ASAP1, PPFIA3, SKIC2, ZFP57, EPHA1, APP, TPX2, ITGB4, TAGLN2, GNAS, NECTIN1,
CBY2, BRAT1, CEP131, NHERF2, BAZ1B, STK26, PRPF6, SPEM2, DHX16, SF3A1, NXF2B, POM121, AIRE, FGD1, ZDHHC5, CYP4F32P, SMAD6, TMC6, RAC3, PLAC1, DHX34, PHRF1, B4GALNT4, YTHDF1, SF3B2

Transcription factor: TRERF1 (transcriptional regulating factor 1)
